Organism: Canis lupus familiaris
Source: Gene Ontology annotations
Aspect: biological process
Evidence codes: IEA electronic annotation

Genes annotated directly: involved in, IEA (4):
CNOT1, CNOT6, PAN2, PAN3

GO term: positive regulation of cytoplasmic mRNA processing body assembly
Any process that increases the rate, frequency, or extent of the aggregation, arrangement and bonding together of proteins and RNA molecules to form a cytoplasmic mRNA processing body.
Identifier: GO:0010606
Parent terms: is a regulation of cytoplasmic mRNA processing body assembly; is a positive regulation of organelle assembly
Regulates: positively regulates P-body assembly
